# liver primordium

Organism: Danio rerio
Source: FishEnrichr library Anatomy GeneRIF
Set type: genes linked to the term through PubMed papers that mention both

Genes (19):
- 192346
- a2m2e (alpha-2-macroglobulin 2, member e)
- angptl1a (angiopoietin like 1a)
- angptl2b (angiopoietin like 2b)
- angptl6 (angiopoietin like 6)
- bmp2a (bone morphogenetic protein 2a)
- bmp2b (bone morphogenetic protein 2b)
- chrd (chordin)
- fabp2 (fatty acid binding protein 2, intestinal)
- fgf10a (fibroblast growth factor 10a)
- her5 (hairy-related 5)
- nr5a1a (nuclear receptor subfamily 5, group A, member 1a)
- osbpl2a (oxysterol binding protein-like 2a)
- osbpl2b (oxysterol binding protein-like 2b)
- ppp1r12a (protein phosphatase 1, regulatory subunit 12A)
- prox1a (prospero homeobox 1a)
- ptf1a (pancreas associated transcription factor 1a)
- rbmx (RNA binding motif protein X-linked)
- sox32 (SRY-box transcription factor 32)
